ZNF180 (zinc finger protein 180)
Homo sapiens, ChEA3 tissue library, skin

Content: genes co-expressed with the factor in samples of this tissue

Co-expressed genes (300):
C1GALT1P1 CYCSP32 RP11-15B24.3 CTB-52I2.3 RP1-258N20.3 PEBP1P1 OSBPL9P1 RP11-457D20.2 CEP97 TAF9BP2 AC092628.3 TMA16P2 UTP23 AC005077.8 RP11-100G15.12 DCAF10 TRIM45 RPS20P20 ATAD5 TIMM8BP1 TIGD7 RP11-681L4.2 PCBP2P1 SMC4P1 KIF18A
ZNF175 OR7E128P CH17-124M20.1 COX11P1 OR1E1 RP11-644F5.17 AC026271.5 ST3GAL1P1 RP11-12A20.13 STIL CYCSP30 RP11-157L3.9 ASS1P1 ARL2BPP1 UBE2Q2P10 RP11-804M7.2 IFNA20P RP11-157L3.10 ZNF717 NRG4 NPM1P9 RP11-124D9.1 NMNAT1P2 NEMP2 RP11-241I20.4
RASGRP4 RP11-412B14.2 UBR1 IFIT1P1 WNT2B CTD-2613O8.1 ZNF225 MPP4 PDIK1L PHIP RP11-213G2.3 CTD-2666L21.1 MTND3P2 HNRNPA1L2 LLPHP2 KRT8P8 RP1-145M24.1 RP11-3K24.3 RPSAP13 TGIF2P1 MLH3 TARDBPP2 RP11-8P13.1 SNRPCP10 FAM161A
PSMC6 OR2F2 EIF5AP3 GPR75 FASTKD1 INIP THUMPD1P1 KCNMB3 SRFBP1 RANP5 EXOC6 ATP6V0E1P1 SOWAHA SUGT1P2 NVL NIPA2P4 POLG2 AKIRIN2P1 PSMD6 CTC-457E21.4 CTB-31N19.4 RP11-305E17.4 NRBF2P5 OR7E117P YY2
MDH1B CPT2 AC005154.8 ZNF140 ZNF257 RBM22P12 TAF3 RP11-397A15.4 VIRMA E2F2 BRCA1 MAGEB10 CENPU AC078899.4 RPL5P18 NUP155 BANF1P1 RP11-286H14.1 OPN1MW CTD-2651B20.2 FANCB TRNT1 BAG5 RPS11P5 AMZ2P1
SMC2 ZNF567 RP11-409K20.7 RP11-119D9.4 RP11-274M17.1 RPL23AP70 RP11-391J13.1 RP11-463C8.5 KDM5A HNRNPR RP11-758N13.3 CUBN CCDC77 AC007040.11 RP11-710E1.1 RP1-121G13.3 ICE2 NLGN1 RIOK1 FGF7P1 VMA21 RP11-404E12.1 RP13-210D15.9 GPANK1 BNIP3P11
RP11-673E1.3 OR7E122P ZFP69 RBM41 TMEM170B ZDHHC20P1 ZMYND12 RP11-475E11.2 CMTM2 AC130709.1 WDR43 THUMPD2 RP3-477M7.5 ZNF569 AASDHPPT TMEM245 CLPS HMGB1P14 CLIC2 ANGEL2 KCTD9 RP3-363L9.1 UBE2V2 UBE2Q2P1 EIF5
ZNF429 RP1-6P5.2 EIF3EP2 RP11-277I20.3 DBT IMMP1L RPSAP40 AC006026.9 CALML4 HNRNPA1P23 TMX3 GPATCH11 MTCO2P19 TOX SUB1 NCBP1 TMEM237 BSNDP4 HEATR3 CLCC1 WASHC4 KRT90P NECTIN3 GABPA HMGB1P35
ZNF606 CEP295 DPY19L4 RBM26 U82695.9 MICU2 RPS11P6 RP11-546M4.1 C3orf38 TTC41P MCM8 WBP1LP8 GTF2H2 C1QL3 BSNDP2 CEP70 RP3-365I19.2 CETN3 PPP1R2P5 RPL36AP33 ATP6V1A RP11-203F10.1 EEF1AKMT2 CMC1 RP11-399N22.3
MIMS3P MATR3 ZNF177 AC092570.1 ZNF876P ABCE1 CTD-2583A14.11 RP11-58A17.2 LIN7C MPHOSPH9 ZNF808 CTD-2547L16.3 ZNF684 TMSB4XP1 MTND2P16 ISCA1 MANEA CTD-2562G15.2 ACTR3 APPBP2 RP11-31K23.1 CEP76 CASP8AP2 RP11-12A20.4 PRELID2
NDC1 RPS3AP23 GTPBP10 POLR3F UBE2W TCERG1 RP11-158I3.1 NOL11 THAP9 SLC7A14 RP11-307I2.1 DDX46 BRIP1 NPAT SACS IQCB1 METTL14 TTK SHLD2 DEPDC1 RAB21 SMAD5 VEZF1 TRIM60P18 CTD-2213F21.1
HPS3 LRIT3 CACYBP NUP50 PIGK HNRNPA1P11 FIGNL1 RPL23AP32 KIF3A NADK2 FGF2 ARMC1 UNC50 CTD-2124B8.2 SRP9 SLC25A40 RPS4XP9 SLC30A6 DNAJB13 ACTR8 TTLL10 ZCCHC4 EDRF1 XPNPEP3 FRMD3
